Gene set: fpr2
Organism: Homo sapiens
Source: Harmonizome dataset GeneRIF Biological Term Annotations
Set type: biological term
Association: gene-biological term associations from literature-supported statements describing functions of genes
Measurement: association by literature curation
formyl peptide receptor 2.  (NCBI Entrez Gene Database, 2358)

Genes (8):
ANXA1, FPR1, FPR2, FPR3, HEBP1, MET, NOX1, VEGFA
